Organism: Gallus gallus
Source: Gene Ontology annotations
Aspect: biological process
Evidence codes: ISS sequence or structural similarity

Genes annotated directly (1):
- NT5C2 (5'-nucleotidase, cytosolic II): involved in, ISS

Further genes annotated to more specific terms (2):
- NT5C1A (5'-nucleotidase, cytosolic IA)
- NT5M (5',3'-nucleotidase, mitochondrial)

GO term: dGMP metabolic process
The chemical reactions and pathways involving dGMP, deoxyguanosine monophosphate (2'-deoxyguanosine 5'-phosphate).
Identifier: GO:0046054
Synonyms: dGMP metabolism
Parent terms: is a purine deoxyribonucleotide metabolic process; is a purine deoxyribonucleoside monophosphate metabolic process
Child terms with annotated genes: dGMP catabolic process (2)
